TG(20:5(5Z,8Z,11Z,14Z,17Z)/20:3n6/22:6(4Z,7Z,10Z,13Z,16Z,19Z))
Homo sapiens, Harmonizome dataset HMDB Metabolites of Enzymes

Link: http://www.hmdb.ca/metabolites/HMDB55759
Set type: metabolite
Association: protein-metabolite associations by manual literature curation
Measurement: association by literature curation

Genes (34):
- MOGAT3 (monoacylglycerol O-acyltransferase 3)
- P4HB (prolyl 4-hydroxylase subunit beta)
- MOGAT2 (monoacylglycerol O-acyltransferase 2)
- APOC3 (apolipoprotein C3)
- CEL (carboxyl ester lipase)
- APOA5 (apolipoprotein A5)
- LIPG (lipase G, endothelial type)
- CPT1B (carnitine palmitoyltransferase 1B)
- LIPA (lipase A, lysosomal acid type)
- APOB (apolipoprotein B)
- PNLIPRP2 (pancreatic lipase related protein 2 (gene/pseudogene))
- CPT1A (carnitine palmitoyltransferase 1A)
- LIPC (lipase C, hepatic type)
- MTTP (microsomal triglyceride transfer protein)
- APOA1 (apolipoprotein A1)
- CPT2 (carnitine palmitoyltransferase 2)
- LIPE (lipase E, hormone sensitive type)
- MGLL (monoglyceride lipase)
- LIPF (lipase F, gastric type)
- CETP (cholesteryl ester transfer protein)
- PNPLA3 (patatin like domain 3, 1-acylglycerol-3-phosphate O-acyltransferase)
- MOGAT1 (monoacylglycerol O-acyltransferase 1)
- CD36 (CD36 molecule (CD36 blood group))
- PNPLA4 (patatin like domain 4, phospholipase and triacylglycerol lipase)
- PNLIP (pancreatic lipase)
- PLB1 (phospholipase B1)
- SLC27A1 (solute carrier family 27 member 1)
- DGAT1 (diacylglycerol O-acyltransferase 1)
- APOE (apolipoprotein E)
- PNLIPRP1 (pancreatic lipase related protein 1)
- APOA4 (apolipoprotein A4)
- LPL (lipoprotein lipase)
- DGAT2 (diacylglycerol O-acyltransferase 2)
- CES1 (carboxylesterase 1)
